# GO0031069 hair follicle morphogenesis

Organism: Homo sapiens
Source: miEAA, miRWalk GO mature

microRNAs (75):
hsa-miR-374a-5p, hsa-miR-17-5p, hsa-miR-338-3p, hsa-miR-335-5p, hsa-miR-34a-5p, hsa-miR-519a-3p, hsa-miR-302b-3p, hsa-miR-93-3p, hsa-miR-215-5p, hsa-miR-98-5p, hsa-miR-221-3p, hsa-miR-203a-3p, hsa-miR-19b-1-5p, hsa-miR-532-3p, hsa-miR-330-3p, hsa-miR-296-3p, hsa-miR-16-5p, hsa-miR-141-3p, hsa-miR-148b-3p, hsa-miR-124-3p, hsa-miR-484, hsa-miR-324-5p, hsa-miR-107, hsa-miR-1-3p, hsa-miR-93-5p,
hsa-miR-122-5p, hsa-miR-125b-5p, hsa-miR-425-5p, hsa-miR-216a-5p, hsa-miR-130b-3p, hsa-let-7a-5p, hsa-let-7d, hsa-miR-21-5p, hsa-let-7c-5p, hsa-miR-331-3p, hsa-miR-27a-3p, hsa-miR-29a-3p, hsa-miR-29c-3p, hsa-miR-137-3p, hsa-miR-200a-3p, hsa-let-7d-5p, hsa-miR-130a-3p, hsa-miR-185-5p, hsa-miR-195-5p, hsa-miR-326, hsa-let-7b-5p, hsa-miR-608, hsa-miR-423-5p, hsa-miR-154-5p, hsa-miR-20a-5p,
hsa-miR-92a-3p, hsa-miR-186-5p, hsa-miR-153-3p, hsa-miR-140-5p, hsa-miR-532-5p, hsa-miR-24-3p, hsa-miR-18a-5p, hsa-miR-192-5p, hsa-miR-320a-3p, hsa-miR-222-3p, hsa-miR-106b-5p, hsa-miR-301a-3p, hsa-miR-204-5p, hsa-miR-744-5p, hsa-miR-155-5p, hsa-miR-214-3p, hsa-miR-30a-5p, hsa-miR-9-5p, hsa-miR-103a-3p, hsa-miR-375-3p, hsa-miR-26b-5p, hsa-miR-224-5p, hsa-miR-106a-5p, hsa-miR-1226-3p, hsa-miR-29b-3p
